Organism: Rattus norvegicus
Source: Rat Genome Database disease ontology annotations
Evidence codes: ISO sequence orthology

Genes annotated directly (2):
- Cacna1s (calcium voltage-gated channel subunit alpha1 S): ISO from ClinVar PMID:10074484 | susceptibility, ISO from OMIM
- RT1-CE13 (RT1 class I, locus CE13): ISO PMID:1752149

Disease: Thyrotoxic Periodic Paralysis
A rare condition featuring recurrent episodes of skeletal muscle weakness that occurs only in people with high thyroid hormone levels (thyrotoxicosis).
Identifier: DOID:9006927
Synonyms: TTPP1; TTPP2; TTPP3
Parent terms: is a hypokalemic periodic paralysis; is a thyrotoxicosis
